Compound: PD227365
Species: Homo sapiens
Database: Probes & Drugs

Targets (5):
- GFER (growth factor, augmenter of liver regeneration): biochemical pActivity 6.79
- DNAB: biochemical pActivity 5.37
- TGR: biochemical pActivity 5.15
- RORC (RAR related orphan receptor C): biochemical pActivity 4.75
- RAD51 (RAD51 recombinase): biochemical pActivity 5.33
